# GW782612X

Organism: Homo sapiens
Source: DSigDB
Evidence: kinase inhibitor profiling, GSK panel

Targets (10):
- ABL2 (ABL proto-oncogene 2, non-receptor tyrosine kinase): 11.38% of control activity at 1uM
- PTK6 (protein tyrosine kinase 6): 0.28% of control activity at 1uM
- KIT (KIT proto-oncogene, receptor tyrosine kinase): 8.87% of control activity at 1uM
- FRK (fyn related Src family tyrosine kinase): 6.08% of control activity at 1uM
- AURKC (aurora kinase C): -0.43% of control activity at 1uM
- AURKA (aurora kinase A): 3.25% of control activity at 1uM
- LYN (LYN proto-oncogene, Src family tyrosine kinase): 11.06% of control activity at 1uM; 8.69% of control activity at 1uM
- SRC (SRC proto-oncogene, non-receptor tyrosine kinase): 13.69% of control activity at 0.1uM; 5.1% of control activity at 1uM
- ABL1 (ABL proto-oncogene 1, non-receptor tyrosine kinase): 1.46% of control activity at 1uM; 4.5% of control activity at 1uM; 4.34% of control activity at 1uM; 3.33% of control activity at 1uM
- FYN (FYN proto-oncogene, Src family tyrosine kinase): 14.12% of control activity at 0.1uM; 3.88% of control activity at 1uM
